Transcription factor: SPIB (Spi-B transcription factor)
Species: Homo sapiens
Database: ChEA3, ARCHS4 co-expression library
Content: the 300 genes whose expression follows the factor's most closely across public RNA-seq samples

Co-expressed genes (300):
NIBAN3, CD79A, NAPSB, FCRLA, FCRL2, CD22, P2RX5, BLK, CLEC17A, CD19, CD79B, CD37, CIITA, MS4A1, BNIP3P2, FCRL5, TBC1D27P, IRF8, PAX5, TNFRSF13B, CD180, CYB561A3, SFXN2, ICOSLG, RASGRP3,
RUBCNL, AICDA, IGHM, HLA-DOA, MAP4K1, FCRL1, CD74, CNR2, BLNK, WDFY4, CARD11, SCIMP, FGD2, HVCN1, ATF5, TNFRSF13C, BCAS4, CARM1LP, LILRA4, FCRL3, KREMEN1, HLA-DQA1, CLECL1, TLR9, ZC3H12D,
ZNF556, HLA-DQB1, CA5A, MEF2B, CD72, ZNF793, PSD4, DTX1, SYK, ZBTB8B, TSLIG3C, TFEB, POU2F2, ORAI2, FCER2, SNX29P2, CCDC88B, ARHGAP17, HSH2D, HLA-DOB, FCMR, PTPN6, PLA2G2D, TRIM73, NPFFR1,
CDC42BPB, C5AR2, TCF23, ZNF506, ZNF713, TLCD2, FAM221A, HLA-DMB, GTF2IRD2, SLC25A45, NUGGC, PLD4, ST3GAL2, POU2AF1, SLC35E3, LY75, RASSF6, P2RX5-TAX1BP3, HLA-DPB1, AP4S1, PKD1L2, SIGLEC10, BNIP3P6, HLA-DRB1, PRSS27,
BCL2, IGLV7-46, BANK1, IL17REL, CR2, CCDC69, MCOLN2, TMEM266, MORN3, CLEC4C, HCAR1, IL21R, IRAG2, LILRB1, ZNF101, ACAP1, GEMIN6, SP140, PARP15, RPS6KA5, PPP1R16B, ZNF554, CLN3, ATP2A3, KIR3DX1,
TCEANC2, CTNNA1, NMNAT1, HDLBP, MAP3K14, FNBP1, IL12RB1, RILPL2, CSK, SH2D3A, PEX26, CATSPERG, IZUMO2, LGALS9, MOGAT3, PLEKHA2, PSPN, HLA-DRA, HLA-DMA, BCL2L15, ZNF774, ZNF665, ANKS4B, INPP5D, APLP2,
IPO7, PCSK7, TMEM105, NLRP12, HLA-DPA1, MOB3A, OR7D2, LRRC59, ZNF70, POLD4, ZNF850, RFTN1, DAPK2, KLHL6, HERC2P8, LRRC57, AP2B1, RCSD1, MYO15A, IL4R, ZBTB8A, MACROD2, HERC2P5, IGHG1, PCDHB1,
ADGRD2, LIMD2, CANX, TCL1A, IRF7, SLC25A47P1, PRR19, ATP1A4, MPV17L, GANAB, TEAD1, ZNF785, ZNF891, CARMIL2, TLR10, PAPLN, ABCA6, SLC26A8, KIF6, CLTC, OPA3, ABCA7, MS4A10, SLC28A2, TERB1,
ENTPD1, MRPS17P1, STMND1, MZB1, NIBAN2, RAD23B, E2F3P2, PDE4C, CCDC122, ZBTB32, METTL21A, GGA2, RBM22P2, MAGEA9B, ZNF320, BTK, ZNF674, ZNF716, ZNF383, SP110, LAMC1, CORO1A, PCDHGA6, AP2M1, ZNF26,
U2AF1L4, TAS1R3, VPREB3, TRIM72, AKNA, MYOF, DAG1, NCKAP1L, ADAM9, ZNF8, ACBD7, FBXO48, SLC52A1, MCF2L2, AP1M1, EBI3, ZNF726, LAMB2, PPP5D1P, HCLS1, TOMM20, IDO2, ACTN1, SASH3, CRTAP,
LRRC36, VAT1, PIK3CD, APP, HINFP, GABPB2, ITGB1, HLA-DRB3, TMEM236, LYN, DERL3, KDELR2, KCTD19, ZBTB25, SIPA1, ZNF385C, TSPAN10, TMEM213, OLA1P3, F2RL3, CLIC4, BCL2L14, RHOH, AMD1P4, ZNF431,
TRIM22, LY6G5B, TPD52L2, LAT2, P4HB, SWAP70, ITGB5, SLC9A4, OLA1P2, LSP1, DAND5, CHFR, CABP4, SEPTIN10, TRIM38, DMAC2L, EXD3, FUT2, PRDM15, HELB, PLAC8, ABL1, TAF8, NCKAP1, STAP2
